NELF-B
Drosophila melanogaster, ChIP-Atlas target genes

Method: ChIP-seq peaks within 1 kb of the transcription start site, averaged over public experiments; at most 1,000 genes are listed

Genes ranked by mean peak score (1000):
sick, FER, shot, pxb, Best1, Sf3a1, Irc, CG42663, IP3K1, kek1, rgn, CG5455, Msp300, alpha-Est10, Toll-7, CG13917, vap, CG12698, fz2, Cyp4e2, robo2, Myo31DF, CG6094, Cyp6a9, Cyp6a20,
nclb, CG30016, CG30015, CG6006, Ugt302C1, fng, Ppa, CG14253, edl, Tl, fz, CG12290, Hil, CG9945, Hsp70Ba, rho, Dif, Sema5c, p38b, CG9008, DIP-epsilon, CG13982, smash, Dscam1, Rgl,
RhoL, raw, caps, Hsp70Ab, Hsp70Aa, dlp, RecQ5, glec, Tollo, Pino, Gadd45, hdly, bnl, Ppn, GstE12, CG9932, Spn27A, CG34310, wb, Esyt2, Cftr, Vps33B, Fur1, MED25, Hs6st,
Lrch, CLIP-190, Pde11, Pvr, bbg, CG5707, InR, Itpr, cv-2, Ncc69, Pits, Thor, Cyt-b5-r, CG17928, emc, spz, PAN3, CG32486, aus, Pde8, Reg-5, CG6126, CG31287, Mrp4, yuri,
wnd, Meltrin, tai, nkd, kst, Drsl6, Drsl1, CG11788, CG10444, GEFmeso, CG42697, mtgo, Unc-115a, CG4267, CenG1A, Prosap, Hsp70Bb, blot, Lac, CG10962, CG3164, sgl, Plp, Or71a, Piezo,
Acbp1, Atet, E23, Wdr62, ps, wgn, aralar1, Gdh, Atpalpha, cv-c, GLS, Fatp3, Dyrk2, mfrn, PRL-1, Gp93, CG46309, Pdcd4, Sesn, CG46429, Ae2, nrv1, dally, sdt, CG31038,
Spn88Ea, Ugt35C1, mbl, ena, Oat, elB, SLC5A11, CG8419, Tep2, mfas, Traf4, Oatp74D, CG6333, Ptp10D, CG31145, bab2, gem, CG46319, CG10433, smp-30, jvl, spri, RhoGAP18B, AcCoAS, CG5835,
PGRP-LF, Mob2, Mocs1, CG6310, CG15097, CG15082, yem, Ctl2, spin, Tpst, CG46311, Idh, Mmp2, siz, CG10581, zfh1, sra, Tgi, Bin1, kuz, B4, KP78b, KP78a, cic, scrib,
plum, Itgbn, CG42238, SPoCk, Paics, Prx2, CG13252, Mmp1, IP3K2, Sam-S, CG32982, CG6293, for, CG30195, CG2852, sli, chinmo, Df31, CG1927, CG11815, Pepck1, CG45087, cno, Idgf6, LRP1,
CG14757, blow, a, Su(z)2, CG18766, Tpi, Gbs-70E, p, CG8036, SCaMC, Psc, cora, ush, pyd, CG11050, Gdap2, alphaTub84B, Treh, Tailor, Gli, bun, dl, Ntan1, Socs36E, MESR3,
CG17681, CG33090, pnt, SNF4Agamma, Ip6k, bin3, Ttc7, Eip78C, CG7458, N, Trpm, Baldspot, mnd, oaf, Slh, by, CG8026, CG45085, Indy, AdamTS-A, tna, CG8468, ORY, CG31710, PRAS40,
GstD4, GstD3, GstD2, msi, Eip75B, Cyp9f3, IntS6, Rtel1, Arc1, sog, vimar, CG30156, CG17002, Nup93-1, Clic, beta-Man, CG31076, CG31075, zormin, kay, Dad, Fkbp14, CG46395, aop, EcR,
glob1, Mettl3, KrT95D, tun, CG42327, CG1146, scyl, Ziz, Obp28a, MP1, Tis11, unc-5, Ugt35A1, CG1764, Idgf3, kibra, CG30089, MRP, Svil, Men-b, CG6051, Gale, CG43658, Sfp26Ad, Gpdh1,
CG32816, Exn, Pvf2, M7BP, pyr, CG6287, Inx2, Myc, tei, cbt, ec, Moe, Orp8, betaTub60D, yellow-f, luna, Rsbp15, CG4860, Pkn, shn, drn, CG6966, cnc, cu, ImpL2,
CG46460, pkaap, crp, nmo, Pop4, Pdk1, prage, Cyp6d4, CG9743, CG1532, osp, ken, udd, Cul4, Cortactin, AnxB9, srp, CG15399, sqz, ftz-f1, cib, mbc, Nup98-96, p130CAS, ct,
CG3036, CG31705, rdx, Swip-1, EMC5, ttk, Bcat, Mec2, lola, CG10165, pum, vir-1, Ser, PH4alphaEFB, Hr3, CG46321, Rm62, step, scf, Lasp, Dab, CG43954, Cipc, E(spl)m3-HLH, Pka-R2,
CG12128, ex, CrebA, lbk, CG10731, Cerk, Nuak, ctp, Inos, Klp98A, Ac76E, RapGAP1, vari, Tep3, Cad87A, CG31211, fray, CG7694, pnr, RpL3, CG6693, Ptp99A, CG7920, Mkp3, jar,
fok, Rcd2, Nrt, GstE3, CG1092, Syn1, CG7370, mub, NFAT, Usp47, DnaJ-1, boca, Vps13, Rpe, Cam, Glut4EF, CG46467, dnr1, Cyp309a1, CG3376, cv-d, Timp, Tep4, Adgf-A2, Adgf-A,
Gel, Sarm, CG30046, LanB2, mam, RN-tre, Wdr92, Prestin, mthl5, ast, S, Nedd4, tara, cpo, egr, tsh, TfIIA-S, Pli, Abl, CG10737, Jupiter, CG14710, CG31674, RpL7-like, JhI-21,
CG34164, mim, Tsp42Ef, CheB42c, Diap1, Mical, CG3909, noc, Pdi, lama, CG46456, mthl1, SNRPG, Sec61alpha, Daxx, Reg-2, chk, CG45092, CG5953, Trx2, snRNP-U1-C, gukh, MFS14, Ndae1, Elp6,
Dic1, hang, AnxB11, Rab32, Glt, ptc, Mbs, aqz, TM4SF, QC, l(1)G0196, CG34136, Col4a1, MED19, CG7430, CG1628, raskol, CG8173, TAF1B, Invadolysin, Lrr47, Fatp1, lilli, NTPase, Ten-a,
dap, CG17646, stx, ras, GlcAT-S, CG42524, Samuel, how, Eip63E, capt, Tango14, CG31522, spir, inaE, whd, Jheh2, CG2201, Diedel, CG2310, E(spl)mbeta-HLH, CG10527, Rbfox1, tefu, Hsc70-4, ACOX1,
FASN1, vkg, peo, CG12744, brwl, CHKov1, CG9328, CG14207, trio, Spt-I, GLaz, fwd, Hex-A, sfl, Vps8, Tsp42Ee, Tsp42Ed, CG7149, RpL41, NaCP60E, CG13784, Spn42Da, Fer2LCH, Fer1HCH, jdp,
pes, Btk, Nepl20, Nepl19, mRpS6, Cip4, CG17292, Vti1b, Vha100-2, ro, T48, HisT, CG46339, Hr39, CG31626, Doa, kraken, CG4291, Sdc, Sara, CG42674, wech, Mekk1, Sirt2, CG4360,
CG14450, CG11367, bmm, Tdrd3, betaTub56D, CG7744, heph, CG2003, Pgk, Bacc, zip, uzip, cact, CG4278, alpha-Est9, CG31223, Adss, CG6847, fra, CG10631, CG8034, CG31729, Cul5, Bicra, Mgstl,
chrb, Unc-76, CG16903, Pect, Ogdh, Cpr73D, CG16972, tapas, neur, foxo, puc, olf186-M, CG9436, CG17834, mthl3, CG10764, Ets21C, CG14982, CG10863, Nepl4, CG13893, RasGAP1, sea, fabp, LanA,
gpp, Dmtn, Nt5b, CG32032, CDase, alpha-Man-IIb, Pep, CG13117, CG42788, mwh, LysB, Taldo, CG3735, mRpL55, cdi, ATPsynD, spirit, CG12065, CG13631, Wnt5, Hipk, hppy, Fhos, sba, CG31141,
CG42673, Akr1B, ATP8B, CG17544, rdog, CG15365, RhoGAP71E, CG7656, pigs, firl, fand, CG6191, CG45088, rgr, Lnpk, Hers, Sfxn1-3, CG9171, trbl, Zasp52, PNPase, Gprk2, Irk1, GILT1, CG46310,
mRpL34, Dg, Ect3, apt, GstE2, dsx, Hydr2, esg, Dgp-1, GstE11, RpS28a, Mgat2, Axn, Spn, tou, Orct, Sp7, RpL26, CG3902, Usp15-31, wake, RhoU, Naxe, Tfb1, Arc2,
Cypl, CG31637, stg, CG45544, pcs, AMPdeam, spg, qm, Srp19, CG14834, Apc, CG2224, Scsalpha2, Dys, CG46306, CG13004, CG5704, CG8180, CG7272, Galphao, CG12895, Tet, Galphai, CG12054, ATPsynC,
CG32369, CG5151, mib1, ZnT63C, CG14968, l(1)G0320, RpS28b, Pcyt1, CG32313, chn, CG7991, bdg, arr, CG10565, Smg5, CG10011, Ance, CG1850, Ire1, Mrm2, CG18135, Pez, Cpr, gro, Slc45-1,
brk, Bsg, CG31523, CG4733, Septin1, GstD1, Hsp83, CG14965, Tig, Fic, Act42A, His4:CG33909, His4:CG33905, His4:CG33903, His4:CG33901, His4:CG33889, His4:CG33887, His4:CG33885, His4:CG33883, His4:CG31611, His3:CG33866, His3:CG33863, His3:CG33860, His3:CG33857, His3:CG33854,
His3:CG33851, His3:CG33848, His3:CG33845, His3:CG33842, His3:CG33839, His3:CG33836, His3:CG33833, His3:CG33815, His3:CG33812, His3:CG33809, His3:CG33806, His3:CG33803, His3:CG31613, CG9360, coro, CG46385, Men, GstT3, His2A:CG33808, dock, CG3862, red, Pcd, CG34296, Glyat,
CG12560, Rdh1, simj, CG11883, CIA30, CG7601, Frl, CG13484, CG2865, CG11961, peb, Vha68-2, drongo, Echs1, His3:CG33830, His3:CG33827, His3:CG33824, His3:CG33821, His3:CG33818, LRR, Coq9, CG30496, Pax, CG13085, Alp12,
NKAIN, cwo, miple2, emp, cue, Psa, CG3829, Pcif1, Mnr, EndoA, CG14292, larp, Drak, Npc2a, Got2, sima, Vrp1, GstT4, JhI-26, CG30324, CG30099, Stat92E, Pdp1, Pak3, CG10405,
mld, CG3764, dnc, kek5, Polr2A, CG11699, ball, His2Av, jim, Pld, Hexo2, CG15784, SKIP, CG3638, Naam, Aldh, AnxB10, rau, mmy, Syx1A, trol, SpdS, Calr, Cyt-c-p, Jasper,
CG15528, CAP, Pgant1, CG13868, ubl, koi, Strip, Gtpx, NijA, eater, mor, Hel89B, Chd64, CG9896, pyx, CG33229, Cdep, Nadk1a, Sgt, BicD, rhea, eIF4G2, CG33111, Sik3, CG42855,
Cdc14, LanB1, SREBP, Gyc76C, CG42637, path, CG1572, CD98hc, lush, CG9372, Mondo, Plod, Lamp1, sut1, slv, Chpf, CG3961, CG1090, dpp, Nost, CG12224, Sirt1, DnaJ-H, cindr, SamDC,
LKRSDH, sty, Yeti, Debcl, out, CG11030, RpL30, CG8003, CG32066, pll, TfIIA-L, MYPT-75D, CG43736, CG14434, pdm3, Sugb, GlcT, CG2921, Oda, CCT5, moody, RpL37A, NELF-B, CG12155, drpr,
sn, Shmt, CG3726, Vps16A, TrpRS, Kr-h1, Ubi-p63E, Sc2, CG34305, CG14642, wun, CG11629, CG2991, Hsp70Bc, Pgant5, CG5828, Or88a, CG12402, chic, Reck, RhoGAP93B, CG5535, Tlk, Rala, crc
